Set: PMC5358377-pnas.1615015114.sd02.xlsx-Sheet1-Genes With VDR Elements Only Control VDR
Species: Homo sapiens
Database: Enrichr library Rummagene transcription factors
Study: PMC5358377
Set type: gene sets mined from supplementary tables of open-access papers
Resource: https://rummagene.com/

Genes (776):
AANAT ABAT ABCA5 ABCC5 ABCF3 ABCG5 ABCG8 ABHD12B ABHD2 ABT1 ACOT7 ACRBP ACTN4 ACTR1B ACYP1 ADAMTS14 ADAMTSL3 ADAP1 ADCY3 ADD1 ADGRG6 AGT ALG3 ALKBH5 AMACR
ANKRD11 ANKRD40CL ANKRD42 ANKS4B ANP32E ANXA9 AP2M1 AP5Z1 APLP1 APOD AQP3 AQP8 ARHGAP33 ARHGEF2 ARL8B ARMC5 ARNT ARNT2 ASL ATOH8 ATP5MJ ATP6V0E1 ATP6V1A ATR B3GALT6
B9D1 BBOF1 BCL11B BFAR BIN1 BLTP2 BLVRB BMP1 BNIPL BORCS8-MEF2B C1QTNF12 C2CD4D CA14 CABP7 CACNA1B CACNG3 CALCOCO1 CALR CAMK2N2 CAPN12 CASP8 CAVIN1 CCAR2 CCDC97 CCER1
CCM2L CCNL1 CCT8L1P CCT8L2 CD300A CD72 CD9 CDC42SE1 CDC50B CEBPD CELF3 CEP19 CERCAM CFAP100 CFAP251 CFAP61 CHRNA3 CHRND CHRNG CHTOP CIAO1 CIB4 CIRBP CLASP1 CLCNKA
CLCNKB CLEC4F CLIP4 CLN8 CLPTM1L CLSPN CLTC CNOT8 CNPPD1 CNPY3 CNTROB COL1A1 COL2A1 COLGALT2 COPA COQ2 COQ8B COX19 COX5B COX8A CPEB1 CRCP CREB3 CREBBP CRIP3
CRNKL1 CRPPA CRYGS CSH1 CSH2 CSHL1 CSPG4 CSTPP1 CTCFL CTDSP1 CTHRC1 CTSA CTSS CUX2 CX3CR1 CYP2W1 CYP3A5 CYTH1 DAND5 DCAF4 DCAF4L1 DCAF4L2 DCUN1D4 DENND2A DENND4A
DHX15 DLGAP4 DNAJC14 DOCK6 DRD3 DUSP11 DUSP6 DYNLL2 ECE2 EED EHBP1 EIF2A EIF3H EIF4A3 EIF4E2 EIF6 ELF4 ELL ELN ENDOU ENTPD5 ENTPD6 EPHX3 EPS8L1 ESR2
ESRP1 EVA1A EVA1B EXOC3L2 FAAP20 FAHD2A FAHD2B FAM163A FAM174C FAM186A FAM241B FAM3D FANCA FANCG FARSA FAXDC2 FBXO42 FDX2 FERMT3 FIGLA FKBP8 FLRT1 FLRT3 FNBP4 FNDC7
FOXB2 FOXF2 FOXN2 FSD2 FUT9 FUZ FYN FZD1 GAA GAB1 GABPB2 GADD45G GADD45GIP1 GBA2 GGCT GGT1 GGT2P GGT3P GGTLC1 GGTLC2 GGTLC3 GH1 GH2 GHRHR GLRA1
GNAS GNMT GOLGA3 GON7 GOSR2 GPN2 GPR135 GPR6 GRB10 GRIK5 GSK3B GSTA1 GSTA2 GSTA3 GSTA5 GUCD1 GZMA HAPSTR1 HCK HEATR4 HECTD1 HECW2 HELB HES6 HLA-DMB
HMGXB3 HNF1A HNRNPA0 HNRNPK HOMER2 HOMER3 HOXB13 HPD HPSE HR HSD11B2 HSPB7 IER5 IFI35 IFRD1 IGDCC3 IL18R1 IL1B IL20RB IL2RA IL5RA ILF2 IMPDH1 INCENP ING4
INHBB INHBE INO80E IRF5 ISOC1 ITPKC ITPRIP ITSN2 IVL JAKMIP3 JKAMP JMJD4 JMJD6 JMY JPH2 JRK KANK2 KCNAB1 KCNAB3 KCNC1 KCNG3 KCNK16 KCNK9 KCNN4 KCTD14
KIRREL2 KLF2 KLHDC8A KLHL28 KLHL3 KLK11 KLK12 KLK13 KLK14 KRT13 KRT15 KRT222 KRT35 KRT36 KRT8 KRTAP10-1 KRTAP10-10 KRTAP10-11 KRTAP10-12 KRTAP10-2 KRTAP10-3 KRTAP10-4 KRTAP10-5 KRTAP10-6 KRTAP10-8
KRTAP10-9 KXD1 L3HYPDH LAMTOR1 LAPTM5 LARP4 LCA5L LDLRAD4 LEMD1 LGI3 LIF LINGO1 LINGO4 LPAR1 LPAR5 LRFN5 LRP10 LRRC4 LRRFIP1 LRTOMT LY6K LYAR LYPD6 MACROD2 MACROH2A1
MAEA MAFA MAML1 MAPK7 MARK4 MASP2 MATN1 MATR3 MAU2 MC2R MCM3 MCMDC2 MDM4 MED25 MEF2B MEIS1 MESP1 MESP2 METAP2 METTL21A METTL23 MFAP4 MFSD11 MICAL2 MLH3
MLLT11 MMP14 MMP19 MNMIP1 MNX1 MORN5 MPP7 MRC2 MRGPRF MRI1 MSMP MTDH MTHFD1 MTX3 MX1 MX2 MXRA7 MYCBPAP MYCN MYH6 MYH7 MYO18A MYOD1 MYRF MYSM1
NAA40 NAA50 NAALADL2 NASP NCALD NCAN NCSTN NDRG1 NDUFA8 NDUFC2 NDUFC2-KCTD14 NEFM NELFCD NEURL2 NGDN NGRN NHEJ1 NHERF2 NHLH1 NIFK NIN NIP7 NIT1 NMNAT3 NOL6
NOM1 NOS1AP NOSIP NOXA1 NPHP4 NPHS1 NPPA NPPB NPR1 NPW NR2C2AP NRROS NSD1 NSG1 NT5C3A NTHL1 NUCB1 NUDT18 NUMA1 NUMBL NUP85 ODF2 OLIG3 ONECUT1 OPLAH
OPTN OR11G2 OR1B1 OR1F1 OR1F2P OR1L4 OR1L6 OR1N1 OR1Q1 OR6S1 ORMDL2 ORMDL3 OSM OTUB1 OTULIN OXTR P2RX7 PAPPA2 PARN PCDHGA10 PCDHGA11 PCDHGA12 PCDHGA7 PCDHGA8 PCDHGA9
PCDHGB4 PCDHGB5 PCDHGB6 PCDHGB7 PCK1 PCSK6 PDCD1 PDE1B PDE4DIP PDIA6 PDIK1L PDSS1 PEBP1 PEG10 PER2 PFDN2 PHETA1 PIGO PIGX PIGZ PIK3C2B PKNOX1 PLCE1 PLCG1 PLCL2
PLD1 PLEK2 PLEKHA4 PLEKHD1 PLEKHO1 PLOD2 PLS1 PLS3 PLXNA1 PMEPA1 PNMA1 POLE POM121L2 POP1 PPARD PPP1R12C PPP1R13B PPP1R15A PPP1R1A PPP1R2 PPP1R2B PPP1R2P1 PPP1R3B PRICKLE1 PRKAB1
PRODH2 PRPF38B PRRG2 PRRT4 PRSS27 PRSS38 PSCA PSEN1 PSMC5 PSMD9 PTAFR PTPN11 PXMP2 QPRT QSOX2 R3HDM1 RAB18 RABIF RAC1 RAD23A RAF1 RAP1GAP RAPH1 RARRES1 RARS1
RASGRP4 RAVER1 RBP2 RCN2 RDH13 REEP4 RELL1 REM2 REX1BD RFLNA RFX8 RFXANK RGP1 RHBDF2 RHOBTB3 RIDA RIIAD1 RMI1 RNASE11 RNASE12 RND2 RNF215 RNF8 RORC RPAP3
RPL27 RPRML RPS17 RSKR RUBCNL RXFP4 RYR1 S100A1 S100A10 S100A11 S100A13 S100A14 S100A16 SACK1C SAMD7 SARNP SCARF2 SCGB3A1 SCIN SDC2 SDCBP2 SDF2 SDF4 SEC14L2 SEC61A1
SELPLG SERP1 SERTAD3 SFN SFTPC SGCE SH2D6 SIM2 SKI SKIL SKOR1 SLA SLC11A1 SLC16A6 SLC1A5 SLC20A1 SLC22A12 SLC22A7 SLC23A1 SLC23A3 SLC25A24 SLC26A4 SLC30A6 SLC35D2 SLC43A2
SLC45A2 SLC5A2 SLC7A4 SLC9A3 SLX4 SMARCAL1 SMARCD2 SMARCD3 SMARCE1 SMG9 SNAP47 SNAPIN SNRNP200 SNRPD3 SNX16 SOCS2 SPAG4 SPATA24 SPATA25 SPATA46 SPIRE2 SPN SPO11 SPPL2A SPPL2C
SPTBN1 SPTBN4 SRARP SRM SRP54 SRSF2 SSBP3 ST6GALNAC1 STAT3 STIP1 SUGP1 SULF1 SUMO2 SUN1 SUPT6H SUSD3 SV2C SYCE2 SZRD1 TAF3 TARDBP TAS2R40 TBX21 TDRD9 TDRKH
TERT TESC TESK1 TEX28 TFAP2C TGFB1 TGFB1I1 TGFB2 TGM2 THAP11 THEM5 THOC5 THRSP TICRR TIPE3 TKTL1 TLK1 TLN1 TLX1 TM9SF3 TMCC3 TMEM106A TMEM127 TMEM128 TMEM219
TMEM243 TMEM253 TMEM51 TMSB4X TOGARAM1 TOMM7 TOMT TOX2 TPCN2 TPM4 TRANK1 TRAPPC1 TRIM27 TRIM55 TRIM63 TRIM7 TRIQK TRNT1 TRPM8 TSC2 TSEN15 TSN TSPAN2 TSPEAR TSTD1
TULP2 TYK2 UBA52 UBE2I UBL4B UBR2 UBR7 UCN3 UGCG UGP2 UMPS UNC13C UPP2 UQCR10 USP10 VANGL1 VAT1 VCP VCPKMT VDAC2 VPREB1 VPS4A VWA5B2 WNT7A XPA
XPO6 YPEL2 ZBTB17 ZBTB49 ZC2HC1C ZCCHC24 ZDHHC1 ZFR ZGLP1 ZIC4 ZMAT5 ZMYM5 ZNF219 ZNF263 ZNF32 ZNF398 ZNF483 ZNF574 ZNF598 ZNF706 ZNF777 ZNF786 ZNF880 ZRANB3 ZSWIM1
ZSWIM4
